# myeloid dendritic cell differentiation

Organism: Bos taurus
Source: Gene Ontology annotations
Aspect: biological process
Evidence codes: IEA electronic annotation; ISS sequence or structural similarity

The process in which a monocyte acquires the specialized features of a dendritic cell, an immunocompetent cell of the lymphoid and hemopoietic systems and skin.

Genes annotated directly (1):
- BATF (basic leucine zipper ATF-like transcription factor): involved in, ISS

Genes annotated directly: involved in, IEA (5):
- BATF2 (basic leucine zipper ATF-like transcription factor 2)
- CAMK4 (calcium/calmodulin dependent protein kinase IV)
- CSF2 (colony stimulating factor 2)
- DCSTAMP (dendrocyte expressed seven transmembrane protein)
- IL4 (interleukin 4)

Identifier: GO:0043011
Parent terms: is a myeloid dendritic cell activation; is a myeloid leukocyte differentiation; is a dendritic cell differentiation
